# Myelodysplastic-Myeloproliferative Diseases

Organism: Homo sapiens
Source: Enrichr library DisGeNET
Set type: genes associated with a disease
Resource: https://www.disgenet.org

Genes (15):
- MPL (MPL proto-oncogene, thrombopoietin receptor)
- DIDO1 (death inducer-obliterator 1)
- TET2 (tet methylcytosine dioxygenase 2)
- BCR (BCR activator of RhoGEF and GTPase)
- JAK2 (Janus kinase 2)
- SF3B1 (splicing factor 3b subunit 1)
- YWHAE (tyrosine 3-monooxygenase/tryptophan 5-monooxygenase activation protein epsilon)
- ABL1 (ABL proto-oncogene 1, non-receptor tyrosine kinase)
- CBL (Cbl proto-oncogene)
- ETNK1 (ethanolamine kinase 1)
- PAFAH1B1 (platelet activating factor acetylhydrolase 1b regulatory subunit 1)
- NNAT (neuronatin)
- PDGFRB (platelet derived growth factor receptor beta)
- NTRK1 (neurotrophic receptor tyrosine kinase 1)
- EZH2 (enhancer of zeste 2 polycomb repressive complex 2 subunit)
